microRNA set: ZCCHC12
Species: Homo sapiens
Database: miEAA, NPInter mature

microRNAs (1):
- hsa-miR-615-3p
